# blindness; optic atrophy, hereditary, leber

Organism: Homo sapiens
Source: Harmonizome dataset GAD Gene-Disease Associations
Set type: disease
Association: gene-disease associations curated from genetic association studies
Measurement: genetic association by data aggregation from genome-wide association and other genetic association studies

disease cluster belonging to disease group vision (Genetic Association Database)

Genes (8):
AIPL1, CEP290, CRB1, CRX, GUCY2D, MTHFR, RDH12, RPE65
